UDP-galactose:glucosylceramide beta-1,4-galactosyltransferase activity
Xenopus laevis, Gene Ontology annotations

Catalysis of the reaction: a beta-D-glucosyl-(1<->1')-N-acylsphing-4-enine + UDP-alpha-D-galactose = a beta-D-Gal-(1->4)-beta-D-Glc-(1<->1)-Cer(d18:1(4E)) + H+ + UDP.

Identifier: GO:0008489
Synonyms: LacCer synthase activity; lactosylceramide synthase activity; UDP-galactose glucosylceramide beta-1,4-galactosyltransferase activity
Parent terms: is a UDP-galactosyltransferase activity
Aspect: molecular function
Evidence codes: IEA electronic annotation

Genes annotated directly: enables, IEA (4):
b4galt6.L b4galt6.S b4galt5.S b4galt5.L
